GO term: lipoate synthase activity
Species: Rattus norvegicus
Database: Gene Ontology annotations
Description: Catalysis of the reaction: [[Fe-S] cluster scaffold protein carrying a second [4Fe-4S]2+ cluster] + N(6)-octanoyl-L-lysyl-[protein] + 2 oxidized [2Fe-2S]-[ferredoxin] + 2 S-adenosyl-L-methionine + 4 H+ = [[Fe-S] cluster scaffold protein] + N(6)-[(R)-dihydrolipoyl]-L-lysyl-[protein] + 4 Fe3+ + 2 hydrogen sulfide + 2 5'-deoxyadenosine + 2 L-methionine + 2 reduced [2Fe-2S]-[ferredoxin].
Identifier: GO:0016992
Synonyms: lipoic acid synthase
Parent terms: is a sulfurtransferase activity
Aspect: molecular function
Evidence codes: IBA biological aspect of ancestor; IEA electronic annotation; ISO sequence orthology

Genes annotated directly (1):
- Lias (lipoic acid synthetase): enables, IEA; IBA; ISO
